# ZNF843 (zinc finger protein 843)

Organism: Homo sapiens
Source: ChEA3, Enrichr query co-occurrence library
Content: the 300 genes that most often appear with the factor in gene lists submitted for enrichment analysis

Co-occurring genes (298):
EGR1, SMIM29, DLEC1, NRSN2, NEURL1, ADAMTSL4, FAM131C, LHFPL3, PSORS1C2, IFIT2, GDF15, PDE4C, H3C12, ANKDD1A, PRSS36, COLEC11, PXDN, CACNA1E, MELTF, CREB3L1, CDH22, CACNA1A, CXCL10, NCOA3, SOX18,
C3AR1, ICAM1, NEUROG1, CPA4, HOOK2, GIPR, HHAT, FOXB1, OSER1, MMP17, CSDC2, HAGHL, PLPPR3, DPYSL2, DPAGT1, SDK2, FOS, RHBDL1, BBC3, MRTFA, OASL, ARHGEF17, GLIS2, CRHR2, FOXC2,
NRN1, CTDSP2, ANKRD53, ZNF205, MAFB, IFFO1, BRSK2, GFAP, SLC16A3, LYNX1, PRKCSH, FZD9, FOSB, PALM, IFI44L, C2CD4A, JUNB, THEM5, SPSB4, DLK1, C3, CDKN1A, CDH23, CMPK2, ABCD1,
PTGER4, GPR78, RASD1, CACNA1B, SLC26A1, DHX8, EVX1, PCDHGA5, C2CD4B, C1QTNF1, HFE, IFI16, PRR29, VWCE, HECA, S100A5, KLF2, UTS2, CHST1, DUSP15, CACNA1C, SMPD3, NRG1, LTBP3, PLEC,
ANGPTL4, JUN, ARRDC4, LGALS12, BCL3, FAM43B, BCAT2, LRP3, SYNGR4, CRISPLD2, DUSP6, SERPINB8, ADRA1D, IL6, IRS2, KCNH4, MAPT, HIF1A, ADGRB1, CYP1B1, PRR35, PTP4A3, TNFSF10, LPAR1, PTPRH,
CSGALNACT1, SCARF2, HAAO, DDR2, LOXL2, KLF4, CDKN2C, PDE2A, DTX3, DKK1, IFIT3, SECTM1, NGFR, CDH19, TINAGL1, NCOA7, TSPAN15, CCL2, NR4A2, CPAMD8, LTBP4, SLC38A1, SOCS1, TNXB, CFAP65,
SOX17, CYB561D1, TENT5C, OTOF, ST8SIA1, PKN1, BST2, TSPAN10, ARHGEF3, CELSR1, PRPH, AHNAK, NRXN2, EMX1, MLF2, AP3B2, CES1, TCF21, COL6A1, PCSK4, CORO6, RSAD2, MMRN2, GCH1, TUBA1A,
NEAT1, LURAP1L, HSPA6, ARHGAP22, GADD45B, MYL9, CLDN11, GUCY1B1, SEMA6C, NAV2, IRF7, CAVIN1, VASH1, KCNMA1, NPRL3, APOL6, EPHB3, DMTN, EXOC3L2, LRIG1, ZC3H12A, PAX6, TXNIP, EMILIN1, TLCD3B,
LINGO1, THY1, FGF18, TAMALIN, ADRB2, HES4, DEPP1, NLRP1, CCN2, EFNA2, SLC17A7, THBS1, CADPS2, IRAK2, PNMA8B, POLR1G, HSF4, CYP1A1, COL18A1, AURKB, COL6A2, ALK, IFIT1, PPP1R3C, CXCL8,
CCDC177, ZNF862, UTF1, SPEG, NPBWR1, TRAF3, BHLHE40, DACT3, PCDHB16, HYAL1, APEX1, PRIMA1, NMNAT2, CD82, PLXND1, MEGF8, NR2F2, RIPOR1, SPATA2L, EFNB1, PIP5K1C, TBX2, NPAS3, IRF9, PCDHGA7,
CCDC68, HBEGF, IRF2BPL, COL6A3, ZNF469, ARL4C, TNS1, ATF3, BCL2L11, PAG1, AGRN, SRRM3, NTRK3, MUC6, TPPP3, CDH15, BIRC3, MMP25, OLFM2, IGFBP3, RTN4RL1, NRCAM, MOV10L1, ZBTB20, CIITA,
SYT7, LVRN, SP100, CADM3, SCRT2, PRDM16, MOCOS, RIMS3, FBF1, ZNF467, CD4, EHD2, DCHS1, FGFR1, HCN4, DDIT4, SPOCK2, HPCAL1, NR2F1, SRCAP, EGR3, SOAT2, KLHL24
